Organism: Mus musculus
Source: Gene Ontology annotations
Aspect: molecular function
Evidence codes: IEA electronic annotation

Genes annotated directly (1):
- Hoga1: enables, IEA

GO term: (4S)-4-hydroxy-2-oxoglutarate aldolase activity
Catalysis of the reaction:(4S)-4-hydroxy-2-oxoglutarate = pyruvate + glyoxylate. Specific for the (4S) enantiomer of 4-hydroxy-2-oxoglutarate.
Identifier: GO:0106009
Parent terms: is a oxo-acid-lyase activity
